LMNB1
Homo sapiens, miEAA, TransmiR Transcription factors precursor

microRNAs (16):
hsa-mir-6859-1 hsa-mir-8089 hsa-mir-8075 hsa-mir-4804 hsa-mir-1302-2 hsa-mir-1302-10 hsa-mir-4470 hsa-mir-10396a hsa-mir-8078 hsa-mir-21 hsa-mir-6859-3 hsa-mir-12133 hsa-mir-3648-2 hsa-mir-4485 hsa-mir-663a hsa-mir-9898
